Organism: Mus musculus
Source: Gene Ontology annotations
Aspect: molecular function
Evidence codes: IPI physical interaction

Genes annotated directly (1):
- Ccr2: enables, IPI with Ccl2 PMID:8662823

GO term: chemokine (C-C motif) ligand 2 binding
Binding to chemokine (C-C motif) ligand 2.
Identifier: GO:0035715
Synonyms: CCL2 binding
Parent terms: is a C-C chemokine binding
